Organism: Homo sapiens
Source: miEAA, miRWalk GO mature

microRNAs (18):
- hsa-miR-877-5p
- hsa-miR-24-3p
- hsa-miR-30d-5p
- hsa-miR-346
- hsa-miR-375-3p
- hsa-miR-18a-5p
- hsa-miR-98-5p
- hsa-miR-204-5p
- hsa-miR-92b-3p
- hsa-miR-330-3p
- hsa-miR-30a-5p
- hsa-miR-27a-3p
- hsa-miR-335-5p
- hsa-miR-10b-5p
- hsa-miR-26b-5p
- hsa-miR-124-3p
- hsa-miR-15b-5p
- hsa-miR-196a-5p

microRNA set: GO0004887 thyroid hormone receptor activity
